oligopeptide export from mitochondrion
Dictyostelium discoideum, Gene Ontology annotations

The process in which an oligopeptide is transported out of the mitochondrial matrix. Oligopeptides are molecules that contain a small number (2 to 20) of amino-acid residues connected by peptide linkages.

Identifier: GO:0090374
Parent terms: is a oligopeptide transmembrane transport
Aspect: biological process
Evidence codes: IBA biological aspect of ancestor

Genes annotated directly (1):
- abcB4 (ABC transporter B family protein): involved in, IBA
